GO term: substrate adhesion-dependent cell spreading
Species: Xenopus laevis
Database: Gene Ontology annotations
Description: The morphogenetic process that results in flattening of a cell as a consequence of its adhesion to a substrate.
Identifier: GO:0034446
Synonyms: cell spreading during cell substrate adhesion; substrate adhesion dependent cell spreading
Parent terms: is a cell-substrate adhesion
Aspect: biological process
Evidence codes: IEA electronic annotation; ISO sequence orthology; ISS sequence or structural similarity

Genes annotated directly (4):
- fzd4.S (frizzled class receptor 4 S homeolog): acts upstream of or within, ISO PMID:11044615
- lama5.L (laminin subunit alpha 5 L homeolog): acts upstream of or within, IEA
- popdc1.L (popeye domain cAMP effector 1 L homeolog): acts upstream of or within, ISS
- popdc1.S (popeye domain cAMP effector 1 S homeolog): acts upstream of or within, ISS
